microRNA set: protein localization to spindle microtubule (GO:1902889)
Species: Mus musculus
Database: miEAA, GO Annotations indirect mature

microRNAs (1):
mmu-miR-136-5p
